# PPM1G

Organism: Homo sapiens
Source: miEAA, miRTarBase mature

microRNAs (5):
hsa-miR-10a-5p, hsa-let-7b-5p, hsa-miR-484, hsa-miR-155-5p, hsa-miR-877-3p
